# decreased size of the glomus

Organism: Xenopus laevis
Source: Xenbase phenotype annotations

An abnormal reduction in the size of the glomus.

Genes whose perturbation gives this phenotype (4):
- ssbp2.S (single-stranded DNA binding protein 2 S homeolog): morpholino injection PMID:37794075
- lifr.S (LIF receptor subunit alpha S homeolog): mRNA injection PMID:30578761
- lifr.L (LIF receptor subunit alpha L homeolog): mRNA injection PMID:30578761
- ssbp2.L (single-stranded DNA binding protein 2 L homeolog): morpholino injection PMID:37794075

Identifier: XPO:0128301
Synonyms: abnormally small glomus
